microRNA set: respiratory system development
Species: Homo sapiens
Database: miEAA, miRPathDB GO Biological process mature

microRNAs (33):
- hsa-miR-101-3p
- hsa-miR-125b-5p
- hsa-miR-126-3p
- hsa-miR-133b
- hsa-miR-138-5p
- hsa-miR-140-5p
- hsa-miR-141-3p
- hsa-miR-143-3p
- hsa-miR-145-5p
- hsa-miR-155-5p
- hsa-miR-181a-5p
- hsa-miR-182-5p
- hsa-miR-185-5p
- hsa-miR-18a-5p
- hsa-miR-190a-3p
- hsa-miR-199a-5p
- hsa-miR-200a-3p
- hsa-miR-200b-3p
- hsa-miR-200c-3p
- hsa-miR-203a-3p
- hsa-miR-219a-5p
- hsa-miR-34c-5p
- hsa-miR-378a-3p
- hsa-miR-429
- hsa-miR-4301
- hsa-miR-452-5p
- hsa-miR-5003-5p
- hsa-miR-574-3p
- hsa-miR-6740-5p
- hsa-miR-6835-3p
- hsa-miR-9-3p
- hsa-miR-9-5p
- hsa-miR-92a-3p
